Organism: Drosophila melanogaster
Source: FlyBase phenotype annotations (phenotypic class, or the anatomical structure affected)

Genes whose perturbation gives this phenotype (4):
- ac (achaete): ac<3B> PMID:10207068
- CtBP (C-terminal Binding Protein): CtBP<87De-10> (adult stage, somatic clone) PMID:18992810; CtBP<87De-10> (adult stage, somatic clone, increased number) PMID:18992810
- N (Notch): N<Ax-M1> PMID:15703278
- sc (scute): sc<me> PMID:12111335; sc<M6> PMID:7649474; sc<4> PMID:10207068; 11 more

Phenotype: anterior supraalar bristle
Anterior-most of the two supraalar bristles.
Identifier: FBbt:00004304
Synonyms: aSA
Parent terms: is a supraalar bristle
